TET3 (tet methylcytosine dioxygenase 3)
Homo sapiens, ChEA3 tissue library, lung

Content: genes co-expressed with the factor in samples of this tissue

Co-expressed genes (300):
SETDB1, POGZ, KMT2D, CREBBP, RCC2, PLEKHA7, PRRC2B, STRN, TCF20, NCOA6, PUM2, EP400, ARID1A, GTF2I, PATZ1, HECTD4, CDC42BPG, CRAMP1, EP300, GSE1, CERS6, FAM168A, ZNF609, SETD1B, PKP4,
TRRAP, SP1, MED13L, SETD5, FOXK2, SPEN, MDN1, KMT2B, SPTBN2, ADGRL1, NUMA1, ZNF664, SMG7, KIF1B, TNRC18, RP11-206L10.2, DIP2B, HNRNPA3, PI4KA, LMTK2, SEC16A, TAF4, PRR14L, MTA1, DSC2,
PSME4, PURB, ACIN1, MBOAT1, ILF3, ZNF318, DENND4B, BCL9, AGAP1, HUWE1, SERTAD4, HERC2, BRPF3, PHF2, TRAF4, CELSR2, ZDHHC23, VANGL2, MAML1, TBC1D14, KIAA1671, DVL3, ZNF592, ZMYM2, MTOR,
NR2C2, ZC3H11A, PAK6, SPOPL, LRP5, CHD6, CHD8, HECTD1, ZCCHC14, PRRC2C, ARHGAP32, AKAP1, PRR12, GRHL2, HOOK1, MED13, SHANK2, UBR5, NUP210, DDR1, PHKA2, MDC1, CHD3, MARK1, HNRNPU,
BLTP2, PRRC2A, PCNT, CHD4, FBXO11, CICP14, ATP1A1, SNRNP200, MCM3AP, RAI1, NSD1, AGO2, PCGF3, PTPRF, NBPF12, MARK2, KDM4A, SIPA1L3, NCOR2, MEX3A, UBN1, BPTF, ZBTB39, PLXNB2, USP34,
RPRD2, RAVER2, CUEDC1, CGN, CUL9, CTNND1, CPSF7, ZNF687, CLSTN1, TANC2, TULP4, SRRM2, WASH5P, ARHGAP5, ZBED4, ZNF512B, KLHL23, DLG5, KANSL1, RBM12B, DICER1, ZKSCAN8, SRCAP, SCAF8, PKD1P1,
CDH24, WDFY3, FBXO41, ARHGEF19, NF1, AC024937.6, TMEM94, CAMSAP1, ARHGAP35, CBX2, NAB1, ICE1, HCFC1, INTS3, EPCAM, CELSR1, TLE3, BCR, SMG1, USP24, BAHCC1, ATXN7L3, ARHGEF11, DENND11, PPL,
TARBP1, DDI2, ZDHHC20, DOT1L, FAM157A, PHF8, PPFIA1, LAMA5, IGSF3, MLLT6, ADNP2, TAOK1, SIN3A, FBRSL1, FOXA1, CDH1, BMF, DSP, CILK1, TENT4A, AFDN, SPINT1, MYEF2, RP1-152L7.5, CCDC85C,
ERBB3, FAM117B, INO80, KDM1B, C15orf62, RERE, ZNF710, TPR, MTMR3, SOS1, SYNCRIP, EHF, DIDO1, GATAD2B, NECTIN4, DYRK1A, NIPBL, NECTIN1, RNF44, PCNX3, MED12, EPC2, WNK2, OBSCN, HTT,
CIC, OGFRL1, IPO9, BP-2171C21.5, EVPL, IGSF9, FNBP1L, RPRD1B, VPS54, LSM14B, RP11-384K6.6, UBN2, ZBTB5, NET1, BAZ2A, WDR27, ZNF514, HNRNPL, ATXN2L, PGAP1, RNF144A, BAG6, NUFIP2, SREBF2, CREBZF,
MPRIP, TRAK1, ESRP1, NEURL4, ACVR1B, TMEM123, GIGYF1, DDX39B, SCRIB, ZNF316, RP11-496H1.1, TLK2, C1QTNF3-AMACR, MED14, ZNF507, KRT78, ASH1L, INTS1, MTMR4, HIP1R, MFSD6L, BAZ1A, HOXC10, NBEAL2, DLG3,
EHMT2, UBTF, HIC2, PTBP3, RP11-274B21.2, DMXL2, OTX1, POM121, RGP1, BRWD3, NOP9, PDPK1, PATL1, NUP153, LRRC37A4P, TEP1, PAX9, PPIP5K1, ALDH3B2, SACK1H, CPSF1P1, TOPBP1, MROH1, RFX7, TAB2
